Organism: Caenorhabditis elegans
Source: WormEnrichr library GO Biological Process AutoRIF
Set type: genes linked to the term through PubMed papers that mention both

Genes (36):
age-1, ain-1, alg-1, apr-1, arf-6, asm-3, C07E3.9, cdf-1, cha-1, daf-16, daf-18, daf-2, daf-4, dkf-1, dsh-2, dyn-1, ehs-1, fpn-1.1, hsf-1, itsn-1, lgg-1, lst-4, mig-5, nhr-49, pdhk-2,
pmk-1, rab-5, sek-1, sma-6, sup-1, sys-1, vab-3, vps-34, vps-52, wrm-1, ykt-6

Gene list: positive regulation of protein transport (GO:0051222)
